serine palmitoyltransferase complex
Dictyostelium discoideum, Gene Ontology annotations

A protein complex that catalyses the condensation of L-serine with palmitoyl-CoA to form 3-ketosphinganine, the sphingoid base which is the starting point for all sphingolipids. In bacteria the enzyme is a cytoplasmic homodimer, whereas in eukaryotes the enzyme is a multiprotein complex localised to the endoplasmic reticulum. The eukaryotic complex consists of catalytic components (SPTLC1, SPTLC2 and SPTLC3 in humans; LCB1 and LCB2 in S. cerevisiae) and regulatory components, which include activators (SPTSSA/SPTSSB in humans, TSC3 in S. cerevisiae) and negative regulators (ORMDL1/ORMDL2/ORMDL3 in humans, ORM1/2 in S. cerevisiae ).

Identifier: GO:0017059
Parent terms: is a palmitoyltransferase complex
Aspect: cellular component
Evidence codes: IBA biological aspect of ancestor; ISS sequence or structural similarity

Genes annotated directly (2):
- sptB (serine C-palmitoyltransferase subunit): part of, ISS; IBA
- sptA (serine C-palmitoyltransferase subunit): part of, ISS
